Organism: Homo sapiens
Source: Human Phenotype Ontology gene annotations

Genes with this phenotype in their diseases (25):
- ANTXR1 (ANTXR cell adhesion molecule 1): GAPO syndrome (OMIM:230740, 1/4)
- CCBE1 (collagen and calcium binding EGF domains 1): Hennekam lymphangiectasia-lymphedema syndrome 1 (OMIM:235510)
- CDH11 (cadherin 11): Elsahy-Waters syndrome (OMIM:211380, 2/2)
- CHSY1 (chondroitin sulfate synthase 1): Temtamy preaxial brachydactyly syndrome (ORPHA:363417, occasional)
- DCHS1 (dachsous cadherin-related 1): van Maldergem syndrome 1 (OMIM:601390)
- FAT4 (FAT atypical cadherin 4): van Maldergem syndrome 2 (OMIM:615546, 1/1)
- FGFR2 (fibroblast growth factor receptor 2): Apert syndrome (OMIM:101200, 2/2)
- FRAS1 (Fraser extracellular matrix complex subunit 1): Fraser syndrome 1 (OMIM:219000)
- GLI3 (GLI family zinc finger 3): polydactyly, postaxial, type A1 (OMIM:174200, 6/10); Isolated tibial hemimelia (ORPHA:93322, occasional)
- IRF6 (interferon regulatory factor 6): autosomal dominant popliteal pterygium syndrome (OMIM:119500, 3/6)
- LRP4 (LDL receptor related protein 4): sclerosteosis 2 (OMIM:614305, 2/2)
- MEGF8 (multiple EGF like domains 8): MEGF8-related Carpenter syndrome (OMIM:614976)
- MYH3 (myosin heavy chain 3): contractures, pterygia, and spondylocarpotarsal fusion syndrome 1A (OMIM:178110, 1/7)
- NECTIN1 (nectin cell adhesion molecule 1): cleft lip/palate-ectodermal dysplasia syndrome (OMIM:225060)
- NECTIN4 (nectin cell adhesion molecule 4): ectodermal dysplasia-syndactyly syndrome 1 (OMIM:613573)
- NOG (noggin): brachydactyly type B2 (OMIM:611377, frequent); multiple synostoses syndrome 1 (OMIM:186500)
- ORC1 (origin recognition complex subunit 1): Meier-Gorlin syndrome 1 (OMIM:224690)
- PAX3 (paired box 3): Waardenburg syndrome type 3 (OMIM:148820); Waardenburg syndrome type 3 (ORPHA:896, very frequent)
- PIEZO2 (piezo type mechanosensitive ion channel component 2): Gordon syndrome (OMIM:114300)
- PPP2R3C (protein phosphatase 2 regulatory subunit B''gamma): gonadal dysgenesis, dysmorphic facies, retinal dystrophy, and myopathy (OMIM:618419, 4/4)
- PTDSS1 (phosphatidylserine synthase 1): Lenz-Majewski hyperostotic dwarfism (OMIM:151050, 5/5)
- ROR2 (ROR family WNT receptor 2): brachydactyly type B1 (OMIM:113000, occasional)
- SETBP1 (SET binding protein 1): intellectual developmental disorder, autosomal dominant 29 (OMIM:616078, 1/6)
- TWIST2 (twist family bHLH transcription factor 2): ablepharon macrostomia syndrome (OMIM:200110, 4/10)
- WDR19 (WD repeat domain 19): cranioectodermal dysplasia 4 (OMIM:614378, 1/2)

Further genes annotated to more specific terms (33):
BBS2, CACNA1C, CDC45, CDH3, CHUK, CPLANE1, DSP, EFNB1, FANCF, GJA1, GPC3, H4C9, HOXD13, JUP, KAT6A, KCTD1, LMBR1, MAB21L2, NEDD4L, NSDHL, PORCN, RTTN, SALL1, SHH, SLC6A1,
SLC6A11, SOST, TBX5, TM2D3, TMEM53, TP63, TWIST1, WDPCP

Phenotype: Cutaneous finger syndactyly
A soft tissue continuity in the A/P axis between two fingers that extends distally to at least the level of the proximal interphalangeal joints, or a soft tissue continuity in the A/P axis between two fingers that lies significantly distal to the flexion crease that overlies the metacarpophalangeal joint of the adjacent fingers.
Identifier: HP:0010554
Synonyms: Cutaneous syndactyly of fingers; Cutaneous syndactyly of hands; Webbed fingers; Webbed skin of fingers
Parent terms: is a Finger syndactyly; is a Cutaneous syndactyly
Child terms with annotated genes: 2-3 finger cutaneous syndactyly (12); 2-5 finger cutaneous syndactyly (4); 1-5 finger complete cutaneous syndactyly (1); 1-2 finger cutaneous syndactyly (1); 4-5 finger cutaneous syndactyly (5); 1-4 finger cutaneous syndactyly (1); 1-5 finger cutaneous syndactyly (2); 2-4 finger cutaneous syndactyly (5); 3-4 finger cutaneous syndactyly (18)
